COGE352
Homo sapiens, Harmonizome dataset DepMap CRISPR Gene Dependency

Ewing Sarcoma cell line (Cancer Dependency Map)

Link: https://depmap.org/portal/cell_line/ACH-001038
Set type: cell line
Association: gene-cell line associations by sensitivity of cell line to gene knockdown
Measurement: relative cell proliferation

Genes (180):
PRPS1, STARD13, INSR, STX6, PLTP, MAP4K4, TMEM163, CHP1, ALDH3A2, MPC1, ADIPOR1, CHCHD7, XPO6, GDPD3, TBC1D20, STAG1, ARHGEF38, SHMT2, PARD6A, ZNF138, MYOM3, PREX1, RNF216, GNG5, GPAT4,
CDK5RAP2, GRIK3, PNPLA3, MRPL52, AKAP1, PRF1, SOX2, FOXD4L5, RPRD1A, INSL3, BTBD18, SLC16A5, HOXD12, CATSPER2, CTSL, IGF2BP1, RAB18, SYNJ1, TXNIP, PLEC, PCDHA9, SSBP2, TSPAN14, CETP, KLHL27,
GALP, GJD4, COX14, PLAAT4, MYO7B, SP3, LARP4B, REV1, DCP2, PUM1, ARPP21, OMA1, SLC16A1, CTSE, MGAT5B, NOTO, PJVK, BSG, ZNF682, VIM, YBEY, PRUNE2, FH, CDKN2AIP, ZC3H3,
CSDC2, SLC25A19, SLC25A51, SHISAL2A, PLCB3, NT5C3B, PEX11G, WDR86, CDHR4, CCL18, POTEH, LIG1, OR8S1, MUC16, PET100, COL7A1, ZNF646, CALM3, NDUFV2, GJA3, BCAT2, ECT2L, GTF3C6, ERICH4, HORMAD2,
B4GALNT2, SMR3A, CCDC124, EGLN2, GOLT1B, SPR, MRPL22, GNAI2, CLUH, MS4A12, RAB3GAP1, AFAP1L1, PI4KB, USP14, TAGLN3, ZNF835, MED15, SMIM11, MAP3K19, PCDHB5, THAP12, IRS2, HSD17B3, SAPCD1, MAP1LC3B,
TGFB1I1, PLXNA1, PDE12, TTC16, CCDC14, SDHA, FNDC11, C6orf141, TANC1, SDR42E1, FUNDC1, DSTN, KMT5B, C16orf89, OR5P3, ADCY6, NDUFA10, CBX1, PYM1, PFKM, MARCHF4, HBD, CALHM3, CEPT1, HNRNPF,
PHF23, PANK4, NTMT2, RBM12, STMN4, ALDH4A1, COX18, COA3, MLX, NOA1, SOSTDC1, GOT2, MRPL2, NDUFAF4, MTERF1, TRAPPC13, RUNX3, CMSS1, USP54, CCDC66, MICOS13, ERP29, MPC2, CACNG1, SLC25A32,
CITED2, PRL, CHN2, TRUB2, NDUFS7
